Organism: Macaca mulatta
Source: Gene Ontology annotations
Aspect: molecular function
Evidence codes: IEA electronic annotation; ISS sequence or structural similarity

Genes annotated directly (2):
- CFTR (CF transmembrane conductance regulator): enables, IEA; ISS
- LOC100425888: enables, IEA

GO term: chloride channel inhibitor activity
Binds to and stops, prevents, or reduces the activity of a chloride channel.
Identifier: GO:0019869
Parent terms: is a ion channel inhibitor activity; is a chloride channel regulator activity
